Organism: Homo sapiens
Source: ChEA3 tissue library, ovary
Content: genes co-expressed with the factor in samples of this tissue

Co-expressed genes (299):
ZNF714, ZNF431, SOX1, BARHL2, HS3ST3A1, GNGT2, PRDM13, TSPYL5, NEFH, TCP11, HSPB2, DEK, DUXAP4, LA16C-349E11.1, GABRA5, PM20D2, TRIM58, STAG3, MAEA, NEFHP1, COCH, CATSPERZ, NKX2-1, GABRG3, MRGPRF,
NPW, DPEP3, PTK2, RP11-79P5.3, RP11-45P15.2, RP11-216M21.4, OTOP2, NLRP10, UBE2J1, CH507-236L23.2, CH507-338C24.2, RPL41P2, FHL2, PLEKHG4, GALC, PRSS21, IL36R, OR2T8, IQSEC3, MTND4P4, GS1-184P14.2, OXTR, LY6K, PNMA8A, CTD-2054N24.1,
ELOVL2, RP11-34P1.2, MICOS10P3, ESX1, RBM17, CERS6, RP11-798K23.5, XAGE1B, RAP1GAP2, RPL7AP33, COX6A1P2, PDE10A, SEMA3D, SFTA3, PRAME, ZNF724, CTD-3162L10.5, OR10R3P, CH507-254M2.4, RASGEF1C, ARL17A, RFLNB, DUXAP6, TMEM185B, CGAS,
ABHD12B, ANKRD20A10P, RP11-561N12.6, RP11-788A1.1, BTN1A1, ADD2, RP11-560A7.1, RP11-510M2.4, IL18, RP11-82H13.2, RP11-365O16.1, MCUR1, IL7R, KSR2, AP000936.1, CLIC4P3, FLNC, ABCA17P, NRK, ANAPC7, MTND4LP10, HLA-V, RNF41, RP11-673E1.3, RHOBTB3,
ZNF7, BUB1, RP11-241I20.1, TRIM44, DUXAP9, MTCO1P51, PRSS36, RP5-964H19.2, MTND1P11, ZYX, RP5-901A4.5, MYL10, RP11-187C18.4, SLC17A9, OR51F5P, AMELX, ZNF518A, RP6-218J18.2, AMOTL2, CSH2, KRTAP10-13P, RP11-807H22.5, IFNL4, SUMO2P17, OR51H2P,
RP11-565H13.3, LGALS7, RP11-747H12.1, RP11-1109M24.15, AC018442.1, CTC-523E23.10, CICP11, RP11-97N10.1, RPRML, RP11-397E7.4, MED28P8, RGS12, KRT8P23, RP11-420H19.1, ANKRD63, MRPL30, MEI1, RPL23AP97, HMGB3P13, SLC35A3, CH507-145C22.2, PTCRA, NDN, RREB1, GTF3C4,
USP16, RP11-296P7.4, FIG4, TSLIG2, EXOGP1, SLC25A5P5, KANSL3, EFNB1, ADCY10P1, MTND3P2, OR10A6, LINC00265-2P, FCN1, CLRN2, HMSD, RP11-726G23.10, TRBV7-3, CDYL, TMEM263, PRKCI, UBE2G1, MEIOC, ARL2BPP1, OR51I1, BEND3P2,
CFAP251, ZNF251, RASSF9, ASS1P1, GARIN5B, AGAP13P, FBXO34, PPP1R21, GALNTL6, WFIKKN1, OR2A12, RP11-140K17.2, SLFN13, SOX10, MTCO1P48, C20orf204, IGFBPL1, SLC1A7, PSMA2P3, XAGE1A, CICP20, AD000091.3, MYO5BP3, CTD-2258A20.3, RP11-549A6.1,
ANKRD30BP3, RP11-419M24.5, CCNYL2, RFPL3S, MAFA, IRX1, OR8H1, RP11-355I22.8, EEF1DP5, HARS1, RP3-497J21.1, EPB41L5, ACTN1, LIMA1, Z95704.3, SLC5A5, SMIM19, PCNX4, CDK2, OR7E8P, CDH22, PLEKHA7, YBX1P7, KLHL24, CRYAA,
ANKRD6, RP11-677O4.4, CCDC177, ATRIP, ZKSCAN8, HSP90AA1, CLCN3, FAM90A10, EEF1A1P34, ZNF788P, HSPA9P1, RP11-61G24.1, HBQ1, DNM1P46, LMBR1, PSG9, WFDC10B, ZNF101P1, TINF2, OSCAR, KEL, RASIP1, ZNF444P1, SYNCRIP, AC006509.4,
STK38L, NUDT16L2P, RYR1, EPHA1, PLEKHG7, RP11-275A14.1, CHRAC1, RP11-333A23.2, NCOR1P2, C6orf47, TEDDM1, TPMT, PRPF8, MATN2, LAYN, MARK2P6, STEAP1B, ZBTB14, DRG1, SCGB3A2, PTPN4, TASOR2, UBL3, CTD-2033A16.2, GVINP2,
IL11, CNGA4, MECOM, OLFM2, MMP23B, HIGD1AP1, BCAM, SSR1, SLC22A8, PPME1, TEAD1, RPL36AP15, XXBAC-BCX105D18.9, HMGN2P6, RP5-1009N12.1, WDR45BP1, GKN1, TSNARE1, MORC4, RANBP9, REV1, RP11-1023L17.1, JRK, BEX1

Transcription factor: CTCFL (CCCTC-binding factor like)
